Organism: Homo sapiens
Source: Rat Genome Database disease ontology annotations
Evidence codes: EXP inferred from experiment; IAGP association of genotype and phenotype

Genes annotated directly (1):
- VAPB (VAMP associated protein B and C): EXP from CTD; IAGP from ClinVar; IAGP from OMIM; 9 more

Disease: autosomal dominant adult-onset proximal spinal muscular atrophy
A spinal muscular atrophy characterized by adult-onset of slowly progressive, proximal muscular weakness with fasciculations and absent/hypoactive deep tendon reflexes, without bulbar or pyramidal involvement that has material basis in heterozygous mutation in VAPB on 20q13.
Identifier: DOID:0111194
Synonyms: autosomal dominant adult-onset proximal SMA; autosomal dominant late-onset spinal muscular atrophy, Finkel type; Finkel disease; Finkel Late-Adult Type SMA; SMAFK; SPINAL MUSCULAR ATROPHY, LATE-ONSET, FINKEL TYPE
Parent terms: is a spinal muscular atrophy
